advanced sleep phase syndrome 3
Rattus norvegicus, Alliance of Genome Resources disease annotations

An advanced sleep phase syndrome that has material basis in heterozygous mutation in the PER3 gene on chromosome 1p36.23.

Identifier: DOID:0110013
Synonyms: familial advanced sleep phase syndrome 3; FASPS3; PER3-RELATED CONDITION
Parent terms: is a advanced sleep phase syndrome; is a genetic disease
Evidence codes: IEA electronic annotation

Associated genes (1):
- Per3 (period circadian regulator 3): implicated via orthology, IEA based on PER3 (Hsa)
